Set: deltaEF1
Species: Homo sapiens
Database: Harmonizome dataset MotifMap Predicted Transcription Factor Targets
Description: zinc finger E-box binding homeobox 1. This gene encodes a zinc finger transcription factor. The encoded protein likely plays a role in transcriptional repression of interleukin 2. Mutations in this gene have been associated with posterior polymorphous corneal dystrophy-3 and late-onset Fuchs endothelial corneal dystrophy. Alternatively spliced transcript variants encoding different isoforms have been described.[provided by RefSeq, Mar 2010] (NCBI Entrez Gene Database, 6935)
Set type: transcription factor
Association: target gene-transcription factor associations predicted using known transcription factor binding site motifs
Measurement: association by computational motif search

Genes (575):
ACADS, TNK2, UBE2M, CCDC17, PDZK1IP1, KRCC1, SLC4A2, SEZ6, MBD6, KDM2A, MLF2, SLC26A11, C15orf62, ELMOD3, ARHGEF18, SUN1, MYH9, KIAA1755, PDZRN4, AQP10, MIR7-3, CELF6, THSD4, WDR54, LRRC69,
NUMA1, AHCYL1, ZNF250, TUSC2, NPHP4, TEP1, NUDT22, ROBO4, ZNG1A, GOLGA5, ITGB1BP2, AP2A1, PLA2G6, CHPF2, SSR4, RAB18, ZFYVE26, AJAP1, CAPN1, ZNF286A, IQGAP2, TMEM94, HCK, ATP2B1-AS1, NDRG2,
TMEM132A, MVD, HPS1, CARMIL2, INPP5B, GBA1, TEX36, SLAMF1, TXNIP, METTL15, PSKH1, LILRA6, AADACL3, SLC22A2, MYOM3, SLC6A9, APC, HIF1A, PRSS8, MTMR14, HYDIN, CDH13, APBB1, PIM2, MASP2,
CCDC146, CELF4, MIR129-2, SNORD35B, SCARNA10, CBFA2T2, KCNAB2, ITGAM, MIR4260, ST14, SEMA3B, SBK1, UBAP1, TRIM28, MAST2, ABCA1, CDC37L1, RSF1, SNX22, ZNF454, RUSF1, NCK1, UIMC1, TCTA, SGSM2,
CRHR1, ARHGAP33, ISL2, CLCA2, PKD1L2, MAN2A2, TENT4A, ITPR1, NEIL2, SLC7A3, STIL, PRR3, DLL4, ANKMY1, SLC35B1, TPM1, GGT5, KRT37, ZNF853, LRRC73, FUZ, MRLN, MDGA1, WDR93, SLC27A5,
SLC12A9, LEMD3, MED12, SETDB1, APOA5, ARMC3, SBF1, ZNRF3, SPOCD1, TMEM268, USP54, ZNF655, PAPLN, RBP2, COQ8B, CFTR, PIGO, PRSS56, DLX2, TREH, USP19, GALK1, IPO4, POLR2H, LRRC52,
ATXN2, SLC35E2B, SYPL2, NFKBIB, TRIB1, TMUB2, PABIR3, VASP, IMPDH2, EDC4, TNNT2, TRIM39, CHKB, RABGAP1L, KRT86, ACTL6B, CD300LG, MIR4758, CTNS, LOC101559451, ITIH1, UBLCP1, SPATA24, HRC, TAMM41,
GNB2, STK11IP, ATF6B, PLEKHH1, ZNF382, SURF2, TENM3, PHC2, KIF9, CBLC, LOC145837, DZIP1L, MEN1, RMDN3, PAXX, AMIGO1, SLC17A6, KRTCAP3, TMTC3, STAG3, TAF1C, PITPNA-AS1, ACVR2A, ABCA4, RIMS1,
SGK2, VPS16, MPIG6B, PIAS3, PKMYT1, PPP2R5D, RETREG2, ATRN, OGDHL, TUBGCP6, SIN3A, MIR4688, FAM174A, SH3TC2, LINC00838, PPP1R27, PUF60, TPH2, PFKFB2, APEH, SPTY2D1, CTRB2, PLCD4, DNPEP, TLN1,
PHOX2A, EN2, ADAMTS19, WDR90, CFB, TNFSF12, UROD, JCAD, LTBR, EPHB6, MRPL10, LTBP4, CCAR1, RASAL1, ATP8B2, TMEM150B, SLC12A4, CAPG, CES2, SF3B1, ACVR1B, RSKR, CLEC4G, GALNTL6, SNCG,
SLC6A8, ARAP3, CYFIP2, ACSL6, SERINC4, NAV3, RNF31, SLC6A13, RRP9, FAM110A, PER1, PIK3R6, SERINC2, ANAPC4, CDC45, FXYD3, NPR1, SNORA9, SLC39A7, PTPRR, ATP5PB, ZFP28, MIR5193, MGC20647, DDX20,
SNORD62A, NIN, HPN, TM7SF2, DST, TRIM3, CDHR4, GPAM, RENBP, FMNL3, MALT1, BTG4, HSP90AA1, ERG, TPRN, PSMC5, GTF2E1, ESRRA, LILRB5, ARNT, IRF4, PAAF1, WHR1, RELCH, TMC4,
LUZP2, JAK3, KLC4, ABCA7, TCEAL8, ARIH1, TM9SF1, RSPO3, MEA1, THOC6, PCNX3, MYH4, CARD10, FAM236A, LLGL2, MIR4793, LTA, CLTCL1, MRPS11, PPFIA1, ZCWPW1, IL10RB, EPCIP, CACNA1D, TCOF1,
OLFML2A, DPEP3, NFATC4, UTP18, STARD13, ENTPD8, GPR82, GABARAPL2, KANSL3, RASSF7, ADCY6, PRR14, MED16, HNRNPH3, CADM2, WDR97, CDC25C, IL11RA, C8orf74, GTPBP3, SETD5, FGR, SOCS5, RSPRY1, ASIC1,
RAB34, CHRM1, GON4L, ADAM15, SNX11, FRMPD2, MAP4K2, SLC16A13, RIPPLY2, TLN2, PKP4, YAP1, NSD2, SYNGR4, SNPH, PGAP3, C1QB, TRIM56, LILRA2, IAH1, RIPOR3, NDST2, MIR383, HARS2, SLC25A11,
TP53INP2, CAMK2G, TRO, ARMC8, IFT122, ZNF621, FBXO11, PHC3, KAT5, EIF6, DONSON, EHMT1, SLC44A2, MAST3, RLBP1, MLLT6, CDH7, HIPK1, FAS, MYO1F, THSD7B, CPSF1, LRCH4, MTNAP1, CLCN1,
EIF5B, OR9Q2, ARID1A, EPHA2, ZEB2-AS1, TNFAIP2, MIR503HG, MIR2116, CYP26C1, CASP16P, FGF17, PLEKHG3, RSRC2, FSTL1, GGT7, HOXB-AS3, GRHL2, MGST3, FLOT2, C20orf173, PLEKHH3, RPS5, CBLN1, GLS2, BTK,
SNCB, EPHX3, UNC119, NRBP1, CNST, GRAMD2B, MYO15A, SERPINH1, FSAF1, MPDU1, ERCC4, LRRC24, CAMTA1, UNC50, CPNE1, APOM, NCR2, TNFRSF1A, MCOLN1, TENT5C, THRAP3, DLG4, EVX1, CD300A, ODC1,
AP1G2, PEX14, TMEM131L, ETV7, DHRS13, SLC75A1, ZNF33A, THBS1, USP2, RAPSN, NAA60, OR10Z1, MAP7D1, ATG2A, MRM1, SST, CIMIP2B, ADAM8, STRC, TNFSF12-TNFSF13, DGAT1, TCF20, LRRC8A, DCAF5, TIMM29,
EFCAB6, CEP350, POU3F4, HTR4, TNRC6A, ERCC2, AGER, H2AZ1, PDAP1, AUP1, EXOC3L1, GATC, OGT, ACKR5, CYP27B1, RASGRP2, MNMIP1, UNC45A, GTF2H4, ADGRG3, ZNF568, BTF3L4, HR, ROMO1, ARL6IP4,
SENP3, KIFC3, MIR642A, ENPP3, AARSD1, CWC15, HUWE1, ARHGAP42, HMG20A, CALCB, KMT5C, DNHD1, MANEAL, SPATS1, ZNF271P, KASH5, NLRC5, EIF4B, SNORD10, TTC27, DDX55, RALGPS2, CCL27, MIR4705, PIK3R1,
AMPD2, SHC1, ESPL1, GBA1LP, MARCHF5, CCDC120, MUS81, ATOSB, BCL11A, ACADVL, ATP2B4, SLC22A23, AREG, AHCYL2, LIMS1, ABCD4, HMGN2, LARP1, INTS10, EHF, IL36A, MMACHC, SNORD119, PAX9, CHRNA1,
SERPINB10, TLCD3B, DEPDC5, CLCN2, FGD2, MIR9-2HG, CABIN1, AKAP8L, KCNT1, FKBPL, LRP2BP, BRD2, COL6A3, OLFM4, MAP3K6, DIMT1, ZZEF1, WDR81, ADGRB2, MKS1, ADORA2B, TONSL, SETD4, TCF7, SGIP1
